Heparitin Sulfate
Homo sapiens, Harmonizome dataset CTD Gene-Chemical Interactions

Link: http://ctdbase.org/detail.go?type=chem&acc=D006497
Set type: chemical
Association: gene-chemical associations by manual literature curation
Measurement: association by literature curation

Genes (21):
- FGF1 (fibroblast growth factor 1)
- FGF4 (fibroblast growth factor 4)
- CCL5 (C-C motif chemokine ligand 5)
- PRNP (prion protein (Kanno blood group))
- FGF7 (fibroblast growth factor 7)
- NDST2 (N-deacetylase and N-sulfotransferase 2)
- CXCL1 (C-X-C motif chemokine ligand 1)
- FGFR2 (fibroblast growth factor receptor 2)
- FGFR4 (fibroblast growth factor receptor 4)
- FGFR1 (fibroblast growth factor receptor 1)
- FGF2 (fibroblast growth factor 2)
- CXCL10 (C-X-C motif chemokine ligand 10)
- FGF10 (fibroblast growth factor 10)
- GPC1 (glypican 1)
- HPSE (heparanase)
- NDST1 (N-deacetylase and N-sulfotransferase 1)
- FGF8 (fibroblast growth factor 8)
- VEGFA (vascular endothelial growth factor A)
- FGFR3 (fibroblast growth factor receptor 3)
- MAPK3 (mitogen-activated protein kinase 3)
- MAPK1 (mitogen-activated protein kinase 1)
